Hematopoietic JURKAT BTO:0000661 High coverage proteome bortezomib R2
Homo sapiens, Enrichr library ProteomicsDB 2020

Set type: proteins with high abundance in a cell line or tissue by mass spectrometry
Resource: https://www.proteomicsdb.org/

Genes (1231):
ABHD5, ABL1, ABL2, ACAD8, ACAT2, ACBD7, ACD, ACTR6, ACTR8, ADA, ADARB1, ADAT1, ADAT2, ADI1, ADNP2, AEBP2, AFF4, AFG2B, AGGF1, AGO3, AHDC1, AIP, AKAP10, AKAP9, ALAS1,
ALG13, ALKBH1, ALKBH2, ALKBH3, ALKBH5, ALKBH8, ALMS1, ALS2, AMBRA1, AMDHD2, AMOTL1, ANAPC16, ANGEL2, ANKRD10, ANKRD16, ANKRD28, ANKRD39, ANKRD40, ANKRD46, ANKRD50, ANKRD54, ANKS1A, AP3M2, AP4M1, AP5B1,
AP5M1, AP5S1, AP5Z1, APBA2, APTX, ARB2A, ARFRP1, ARHGAP11A, ARHGAP19, ARHGAP31, ARHGAP39, ARHGDIB, ARHGEF2, ARHGEF6, ARID1A, ARID2, ARID4A, ARID5B, ARIH2, ARK2N, ARL2BP, ARMC7, ARNT, ARRB2, ASB3,
ASB6, ASF1A, ASF1B, ASPM, ASRGL1, ASXL2, ATAD2, ATAD5, ATF2, ATF7, ATG13, ATG4C, ATP13A3, ATP1A3, ATP7A, ATP9B, ATXN1L, ATXN2L, AURKA, AZI2, BACH1, BAHD1, BANP, BAP1, BBLN,
BCAS2, BCAS3, BCL11B, BCL7A, BCL9, BCOR, BDH2, BICD1, BID, BIRC5, BLM, BLOC1S2, BLTP3B, BMI1, BMP2K, BNIP3L, BOLA1, BPTF, BRAT1, BRCA1, BRCA2, BRD1, BRD2, BRD7, BRD9,
BRIP1, BRMS1, BRPF1, BSDC1, BTBD2, BUB1, BUB3, BUD13, BUD31, C12orf57, C14orf119, C1orf174, C1orf50, C1orf52, C5orf22, C5orf24, C9orf40, CABIN1, CAMLG, CAND2, CAPRIN1, CASKIN2, CASP10, CASP2, CASP8,
CBFA2T2, CBLB, CBX2, CBX4, CBX6, CBX8, CCDC12, CCDC77, CCDC97, CCNB2, CCNL2, CCNT2, CCP110, CCT4, CCT6B, CCT7, CD2, CD3D, CD3E, CDAN1, CDC20, CDC25B, CDC25C, CDC40, CDC42SE2,
CDC7, CDCA2, CDCA3, CDCA5, CDCA7, CDCA7L, CDK17, CDK2AP1, CDK5, CDK5RAP2, CDK6, CDK8, CDKN2AIP, CDR2, CDT1, CENPB, CENPF, CENPK, CENPQ, CENPS, CENPU, CENPX, CEP112, CEP152, CEP192,
CEP250, CEP41, CEP44, CEP55, CEP57, CEP76, CEP78, CEP85, CEP97, CHAF1A, CHAF1B, CHD1, CHD3, CHD6, CHD8, CHD9, CHEK1, CHERP, CHMP7, CHN1, CHST12, CHURC1, CINP, CIRSR, CISD3,
CIT, CIZ1, CKS1B, CLASP2, CLK2, CLK3, CLNS1A, CLSPN, CMPK2, CNBP, CNOT4, CPSF4, CPSF6, CRADD, CRIPT, CRTC3, CSNK2A1, CSNK2B, CSPP1, CSTF2T, CTIF, CUEDC2, CUX1, CWC25, CWF19L1,
CXXC1, DAXX, DCAF10, DCAF11, DCAF16, DCAF5, DCAF8, DCP1A, DCP1B, DCTN4, DDHD2, DDX39A, DDX59, DECR2, DFFB, DGCR8, DGKH, DGKZ, DHPS, DHRS13, DHRSX, DHX30, DHX34, DHX35, DHX36,
DHX40, DHX8, DMXL2, DNAAF10, DNAJA1, DNAL1, DOHH, DONSON, DROSHA, DSCC1, DTL, DTNBP1, DTWD2, DUS2, DUS3L, DUSP11, DUT, DVL2, DYNC2I2, DYRK1A, E2F3, EAPP, ECT2, EDC3, EDC4,
EDRF1, EIF1, EIF2AK1, EIF3G, EIF4A3, EIF4EBP2, EIF4H, ELAVL1, ELF2, ELL, ELOVL5, EMB, EMG1, EMSY, EP400, EPC1, EPC2, ERCC5, ERCC6, ERCC6L, ERF, ESCO2, ESF1, ESPL1, ESYT2,
ETNK1, ETS1, ETV3, EVI5, EVI5L, EXO1, EXOSC1, EZH2, FAAP100, FAIM, FAM111A, FAM117B, FAM120C, FAM133B, FAM168A, FAM169A, FAM76A, FANCA, FANCG, FBXL12, FBXL15, FBXL17, FBXL18, FBXL20, FBXL8,
FBXO11, FBXO21, FBXO28, FBXO30, FBXO38, FBXO45, FBXW11, FBXW9, FCER1G, FERRY3, FIG4, FIGNL1, FIRRM, FLCN, FLI1, FOXJ2, FOXJ3, FOXO3, FOXP1, FOXP4, FPGS, FPGT, FRA10AC1, FRMPD3, FSD1,
FSD1L, FUS, G3BP2, GAMT, GAS2L1, GATA3, GATAD1, GCAT, GCFC2, GDAP2, GDPGP1, GEMIN7, GGNBP2, GINS2, GINS4, GLCCI1, GLRX, GMEB1, GMNN, GMPS, GNA14, GNE, GNG2, GON4L, GPATCH1,
GPATCH2, GPBP1, GPN1, GPN2, GPN3, GPR180, GRAMD4, GRAP2, GRK3, GRWD1, GSE1, GTF2F2, GTF2H5, GTF2IRD1, GTF3C6, GTSE1, GYPC, HAGH, HAT1, HAUS2, HAUS3, HAUS5, HAUS6, HCFC1, HCFC2,
HDAC1, HDAC3, HDAC4, HDAC7, HDAC8, HDDC2, HECTD1, HELB, HELZ, HERC1, HIGD2A, HIKESHI, HIRA, HIRIP3, HJURP, HMBOX1, HMG20A, HMG20B, HNRNPA1, HNRNPA3, HNRNPD, HNRNPH1, HNRNPH2, HNRNPL, HNRNPLL,
HOMER1, HPS5, HSPBP1, ID1, IDNK, IFI16, IFT122, IFT140, IFT172, IFT27, IFT57, IKZF1, INCENP, ING3, INO80, INO80B, INO80C, INO80E, INPP4A, INTS11, INTS15, INTS8, IP6K1, IPO13, IRF2BP1,
IRF2BP2, ITFG2, ITGA4, ITGB8, ITPKC, IVNS1ABP, JADE1, JADE3, JMJD1C, JPH1, KANSL1, KANSL2, KANSL3, KAT14, KAT6A, KAT7, KATNA1, KATNB1, KBTBD11, KBTBD4, KBTBD8, KCTD9, KDM1B, KDM2A, KDM2B,
KDM3A, KDM4C, KDM6A, KHK, KIAA0930, KIF15, KIF18A, KIF18B, KIF20A, KIF20B, KIF22, KIF23, KIF3A, KIF3C, KIF4A, KIF7, KIRREL1, KLC4, KLHDC2, KLHDC4, KLHL11, KLHL22, KNSTRN, KPNA2, LAIR1,
LARP6, LATS1, LCK, LDB1, LEF1, LENG1, LIG4, LIMD1, LIMK2, LIN37, LIN54, LIN9, LIX1L, LMBRD1, LONP2, LRIF1, LRP8, LRRC14, LRRC42, LRRC58, LRWD1, LUC7L2, LYSMD1, LYST, LZTFL1,
LZTS1, MACO1, MAD2L2, MAEA, MAFK, MAGED1, MAGOHB, MAK16, MAML1, MANSC1, MAP1A, MAP2K2, MAP3K2, MAP4K4, MAPT, MARCHF7, MARF1, MAX, MAZ, MBD3, MBD4, MBNL1, MBTD1, MCAT, MCM10,
MCM2, MCM3, MCM4, MCM6, MCM7, MCM8, MCRS1, MDC1, MDP1, MED10, MED11, MED12, MED13, MED13L, MED15, MED16, MED21, MED25, MED26, MED27, MED29, MED31, MED4, MED9, MELK,
METTL9, MEX3C, MGA, MGMT, MIER3, MIS18A, MIS18BP1, MKLN1, MKNK1, MKRN1, MLLT11, MLST8, MMACHC, MMADHC, MMS22L, MND1, MNT, MOCS2, MPLKIP, MPP1, MRGBP, MRM1, MRPS24, MSI2, MT2A,
MTCL2, MTMR2, MTMR3, MTR, MUS81, MYBL2, MYC, MYO7B, MYSM1, N4BP2, NAA30, NABP2, NAF1, NANP, NAP1L5, NCAPD3, NCAPG2, NCK1, NCOA4, NCOA6, NCOR1, NDEL1, NDUFAF5, NEK1, NEK4,
NEO1, NF1, NFATC3, NFKBIB, NFRKB, NFX1, NFXL1, NFYA, NIN, NIPA2, NISCH, NKAP, NKTR, NME4, NMRK1, NOL8, NPAT, NPM3, NR2C2, NR2C2AP, NSD2, NSD3, NSMAF, NSMCE2, NSUN6,
NTAN1, NTAQ1, NTPCR, NUDT2, NUDT8, NUP50, NXT1, ODF2, OGFOD2, OIP5, ORC1, ORC6, ORMDL3, OSBPL11, OSGEP, OTUD4, OTUD5, OXNAD1, PABPN1, PAFAH1B1, PAFAH1B3, PAFAH2, PAICS, PAK2, PAN2,
PAN3, PAPOLG, PAPSS1, PARG, PARP16, PARP2, PASK, PATZ1, PAXIP1, PBX2, PCBP2, PCGF3, PCGF5, PCGF6, PCNT, PDCD2, PDCD7, PDCL, PDE3B, PDE4DIP, PDE6D, PDSS1, PEAK1, PEX1, PEX13,
PEX16, PEX19, PEX5, PEX6, PFAS, PFDN2, PFKFB3, PHAF1, PHC1, PHF10, PHF19, PHF20, PHF20L1, PHF21A, PHF5A, PHF6, PHRF1, PI4K2B, PIAS1, PIAS2, PIAS4, PIBF1, PIK3CA, PIKFYVE, PIN4,
PJA2, PLCG1, PLCL2, PLEKHA1, PLEKHA7, PLEKHG4, PLXNA1, PLXNA2, PMS1, PMS2, PMS2P11, PNMA2, PNPLA2, POC5, POGZ, POLD2, POLE2, POLG, POLK, POLR1D, POLR1H, POLR2H, POLR2I, POLR3E, POLR3F,
POLR3H, POM121C, POMP, POP5, POT1, PPDPF, PPFIA3, PPM1D, PPM1E, PPM1G, PPM1H, PPM1L, PPP1CB, PPP1R13B, PPP1R35, PPP2R1B, PPP3CC, PPP6R1, PPTC7, PRDM10, PRKAB1, PRKCA, PRKCQ, PRMT7, PRPF18,
PRPF19, PRR12, PSMA2, PSMB6, PSMB7, PSMC3IP, PSMD10, PTAR1, PTOV1, PTPRA, PTPRCAP, PTPRE, PUM1, PUS3, PUS7L, PXK, PYROXD1, QTRT1, R3HCC1, R3HCC1L, R3HDM1, R3HDM4, RAB28, RAD1, RAD18,
RAD51, RAD51AP1, RAD51C, RAD54B, RAD54L2, RAE1, RAI1, RALGAPA1, RANBP6, RANBP9, RANGRF, RAP1GAP, RASSF7, RAVER2, RB1, RB1CC1, RBBP4, RBBP7, RBL1, RBM14, RBM15B, RBM23, RBM3, RBM33, RBM38,
RBM4, RBMX, RC3H1, RCC2, RCCD1, RCOR1, RECQL5, REEP4, REPIN1, RERE, REST, RFC3, RFWD3, RFX1, RFX7, RFXANK, RFXAP, RGL2, RICTOR, RING1, RIOK1, RIOK2, RLIG1, RLIM, RMI1,
RMI2, RMND5A, RNASEH1, RNASEH2B, RNASEH2C, RNF10, RNF114, RNF126, RNF138, RNF14, RNF167, RNF168, RNF169, RNF2, RNF216, RNF220, RNF34, RNF40, RNF7, ROGDI, RP9, RPA2, RPAIN, RPAP2, RPL15,
RPP21, RPP25L, RPP40, RPS27A, RPTOR, RPUSD2, RREB1, RRN3, RSAD1, RSBN1L, RSPRY1, RTCB, RUFY3, RUNX1, RXRA, RXRB, SAC3D1, SACS, SAMD1, SAP130, SARAF, SASS6, SATB1, SBNO1, SCAP,
SCD5, SCML2, SCRN3, SDF2L1, SECISBP2, SECISBP2L, SENP2, SENP6, SEPSECS, SEPTIN3, SEPTIN6, SERGEF, SETD1B, SETD2, SETD5, SETMAR, SF1, SF3A1, SF3B1, SF3B5, SFR1, SGF29, SGSM3, SH2D1A, SHKBP1,
SHPRH, SHQ1, SIK2, SIK3, SIKE1, SIRAL2, SIRT6, SKA1, SKA3, SKP2, SLC20A2, SLC30A6, SLFN11, SMAD1, SMAD5, SMARCC1, SMC5, SMG5, SMG7, SMNDC1, SMURF2, SMYD2, SMYD3, SMYD4, SMYD5,
SNIP1, SNRNP27, SNRPC, SNX16, SORBS3, SP1, SP2, SP4, SPA17, SPAG5, SPEN, SPICE1, SREBF2, SRPK1, SRPK2, SRRM2, SRSF2, SRSF3, SRSF8, SS18L2, SSH2, SSU72, STAMBPL1, STARD13, STAT5B,
STAU2, STK17A, STK33, STMN2, STMN3, STX17, STXBP4, SUDS3, SUGP2, SUMO2, SUPT3H, SUPT7L, SUZ12, TADA1, TADA3, TAF1, TAF1C, TAF2, TAF3, TAF4, TAF5, TAF5L, TAF6, TAF6L, TAF8,
TAF9, TAF9B, TAOK2, TAPT1, TARBP1, TARBP2, TARS3, TATDN3, TBC1D1, TBC1D10B, TBC1D22B, TBC1D7, TBCD, TBL1XR1, TBP, TBX3, TCF12, TCF3, TCHP, TCP1, TDRD3, TENT2, TENT4B, TERF2IP, TEX30,
TFAP4, TFDP1, TFPT, THAP11, THAP12, THAP4, THEMIS, THOC3, THOC6, TIMELESS, TMCO6, TMEM131, TMEM237, TNRC18, TNRC6A, TNRC6B, TNRC6C, TOP3A, TOP3B, TOPBP1, TOX4, TP53BP2, TRA2B, TRAF4, TRAF6,
TRAF7, TRIM11, TRIM14, TRIM27, TRIM41, TRIM65, TRIT1, TRMT13, TRMT2A, TRMT61A, TRNAU1AP, TRPC4AP, TRPM7, TRPT1, TRUB1, TRUB2, TSC1, TSEN2, TSEN54, TSLIG3B, TSLIG3C, TSPYL1, TSR2, TSR3, TTC14,
TTC21B, TTC28, TTC33, TTC5, TTC9C, TTF1, TTK, TUBG1, TUBGCP5, TUSC2, TYMS, TYSND1, TYW3, UBA5, UBE2G1, UBE2J2, UBE2S, UBE2Z, UBN1, UBN2, UBOX5, UBR3, UCK1, UCK2, UCKL1,
UHRF1, ULK1, ULK3, UNC13B, UNK, UPF1, UPRT, UQCC6, UROS, USF2, USP1, USP11, USP19, USP22, USP3, USP38, UVSSA, VAV3, VEZF1, VGLL4, VLDLR, VPS13B, VPS26B, VPS37B, VPS8,
WAC, WAPL, WASF1, WDR20, WDR47, WDR5, WDR54, WDR6, WDR62, WDR73, WDR74, WDR76, WDR81, WDR83, WDR89, WDSUB1, WRN, WWOX, XPA, XRCC3, XYLB, YBX1, YEATS2, YLPM1, YRDC,
YTHDF2, ZAP70, ZBTB1, ZBTB10, ZBTB11, ZBTB2, ZBTB33, ZBTB35, ZC3H11A, ZC3HAV1, ZC3HAV1L, ZDHHC20, ZEB1, ZFAND2B, ZFAND3, ZFAND5, ZFAND6, ZFP36L2, ZFP91, ZFYVE1, ZFYVE16, ZFYVE27, ZHX3, ZKSCAN1, ZMIZ1,
ZMIZ2, ZMYM1, ZMYM2, ZMYM3, ZMYM4, ZMYND11, ZNF146, ZNF148, ZNF217, ZNF219, ZNF24, ZNF277, ZNF280C, ZNF3, ZNF316, ZNF346, ZNF428, ZNF451, ZNF460, ZNF511, ZNF574, ZNF579, ZNF592, ZNF644, ZNF740,
ZNF773, ZNHIT2, ZNHIT6, ZNRF1, ZNRF2, ZPR1
